Hyperlipidemia, Familial Combined
Homo sapiens, DisGeNET, all sources

UMLS: C0020474
Class: Disease or Syndrome

Score 0.3 or more (3):
- LPL (lipoprotein lipase)
- USF1 (upstream transcription factor 1)
- FASLG (Fas ligand)

Score 0.1 to 0.3 (5):
- APOA1 (apolipoprotein A1)
- APOB (apolipoprotein B)
- APOE (apolipoprotein E)
- ABCG5 (ATP binding cassette subfamily G member 5)
- ABCG8 (ATP binding cassette subfamily G member 8)

Score below 0.1, mostly text-mined (83):
APOC3, APOA2, C3, LDLR, LPA, LIPC, LIPE, SERPINE1, PPARG, ADIPOQ, LPAL2, APOA5, PCSK9, HNF4A, TNF, TXNIP, FABP2, GPT, IL6, PPARA, TCF7L2, TNFRSF1B, C5AR2, JPH3, ABCA1,
ADD1, AGT, ALB, ANGPT2, APOA4, AR, VPS51, CD36, CD59, CDKN2B, CETP, CHIT1, CRABP2, CRP, CUX1, CYP7A1, DLX4, EGR1, EIF4EBP1, FAT1, FN1, HCLS1, HMGCR, IGFBP2, IL2RB,
IRS1, LCAT, LEP, LEPR, FADS3, MTTP, CAPN10, OSBP, SERPINB2, PLG, PON1, NECTIN2, RXRG, SCD, SELP, TCF3, TGIF1, TNFRSF1A, UCP1, VLDLR, KHSRP, PSIP1, LYPLA2, ATF6, SIGLEC7,
MLXIPL, PNPLA2, PCDH15, ATAD1, OSBPL9, OSBPL10, ZBTB7C, HLP
